MP_ABSENT_HIPPOCAMPAL_COMMISSURE
Mus musculus, MSigDB 2026.2.Mm, Mammalian Phenotype Ontology

absence of the triangular subcallosal plate of commissural fibers resulting from the converging of the right and left fornix bundles which exchange numerous fibers and which curve back in the contralateral fornix to end in the hippocampus of the opposite side

Exact source: MP:0008223

Members (12):
Arhgap35, Arx, Bhlhe22, Dcc, Dclk1, Draxin, Gli3, Hesx1, Lhx5, Map1b, Ntn1, Prdm8
